Gene list: Cholesterol, LDL
Species: Homo sapiens
Database: Harmonizome dataset CTD Gene-Chemical Interactions
Link: http://ctdbase.org/detail.go?type=chem&acc=D008078
Set type: chemical
Association: gene-chemical associations by manual literature curation
Measurement: association by literature curation

Genes (10):
- ACHE (acetylcholinesterase (Yt blood group))
- APOE (apolipoprotein E)
- LDLR (low density lipoprotein receptor)
- MAPK1 (mitogen-activated protein kinase 1)
- MAPK3 (mitogen-activated protein kinase 3)
- MMP1 (matrix metallopeptidase 1)
- NOX1 (NADPH oxidase 1)
- PON1 (paraoxonase 1)
- PON2 (paraoxonase 2)
- SORT1 (sortilin 1)
